# NONMMUG041207

Organism: Mus musculus
Source: miEAA, NPInter precursor

microRNAs (2):
- mmu-mir-27a
- mmu-mir-27b
